Thrombocytopenia x-linked
Homo sapiens, Enrichr library Rare Diseases AutoRIF ARCHS4 Predictions

Set type: genes associated with a disease
Resource: https://amp.pharm.mssm.edu/geneshot/

Genes (200):
SEPTIN9, GPSM3, ZNF710, TBC1D2B, IL4R, FGR, ARHGAP27, NFKB2, ABCC1, BCL3, RAB35, ANO6, MSN, CMTR1, MTPN, MBNL1, USP12, CHST11, KDM2A, PICALM, PPM1M, TGFB1, MYO1G, SQOR, PPP1R9B,
SBNO2, ZDHHC5, ARHGAP45, ACTR2, OSCAR, SPI1, HCK, PPP1R18, CAPZB, PTPN6, FERMT3, TEP1, NFKB1, HLA-A, GRK2, CHPF2, AP5B1, TAP1, NCKAP1L, PIM3, UNC13D, ZC3H12A, TNFRSF1B, TLR8, PIK3R5,
ELF4, PIK3AP1, HLA-E, SH3BP1, ITGAX, ARHGAP4, TLR2, ANXA11, STXBP2, NCF2, GNAI2, GAK, FMNL1, GRN, LILRB2, TMBIM1, ADAR, EML3, RAPGEF1, PNPLA6, DOCK2, ISY1-RAB43, TNFAIP2, LITAF, NOP9,
FOSL2, TPP1, MYO9B, TMEM127, TRAF1, NLRC5, NOD2, NUCB1, GMIP, WDR1, PRKCD, KDM5C, CYTH1, EFHD2, TNFRSF14, STAT5B, TAGLN2, RNF19B, IKBKG, TGOLN2, PLCB2, PPP6R1, ZYX, MOGS, ANAPC2,
NINJ1, CTSS, PILRA, SMAP2, LYN, TCIRG1, CTSZ, KLF13, ARHGEF2, STAT6, TICAM1, LILRB3, MINK1, IGF2R, PTPN1, LAPTM5, SUPT6H, EMILIN2, TNIP1, CHMP4B, PLEKHM2, NADK, STX11, SLC6A6, ACTR3,
MAPKAPK2, MYH9, WDR81, RASSF5, CSK, LASP1, ARHGEF1, FURIN, PACSIN2, ADCY7, MAN2B1, UPF1, RHOG, MCL1, SZRD1, OGFR, GRK6, CTDSP1, MOB3C, LCP1, DENND4B, MBD2, PTPRJ, ARHGAP30, GBP2,
EHBP1L1, CTSA, SLC15A3, FAM120A, ELL, WIPF1, MGAT1, IL10RA, ARRB2, RAB5C, TLN1, TRAPPC10, CEBPB, KHNYN, ARPC1B, DNM2, TMEM140, VASP, EHD1, UNC93B1, THEMIS2, RELB, FLII, STAT5A, SIRPA,
LAMP1, ARAP1, SUN2, STK40, NBEAL2, PBX2, TYK2, DIAPH1, RASA3, HLA-B, MAP2K3, PLEKHO1, LGALS9, FBRS, SIGLEC9, HCLS1, NCOA4, TRIM25, CD4, RPS6KA1, CD68, PLEKHO2, LRP10, RIN3, RXRA
